Organism: Rattus norvegicus
Source: PathWhiz, Enrichment Map gene sets
Note: members projected from human orthologs

Genes (4):
- Acat1 (acetyl-CoA acetyltransferase 1)
- Bdh1 (3-hydroxybutyrate dehydrogenase 1)
- Hmgcl (3-hydroxy-3-methylglutaryl-CoA lyase)
- Oxct1 (3-oxoacid CoA transferase 1)

Pathway: Ketone Body Metabolism
Identifier: PW000028
